PMC5770815 F2
Homo sapiens, Enrichr library PFOCR Pathways 2023

Study: PMC5770815
Set type: genes read from a pathway figure of a published paper
Resource: https://pfocr.wikipathways.org/

Genes (9):
AHR ARNT ARRB2 GPR35 IL4 IL6 IRF1 SRC TNF
